Organism: Homo sapiens
Source: Human Phenotype Ontology gene annotations

Genes with this phenotype in their diseases (4):
- C2CD3 (C2 domain containing 3 centriole elongation regulator): Orofaciodigital syndrome type 14 (ORPHA:434179, frequent)
- CREBBP (CREB binding lysine acetyltransferase): Rubinstein-Taybi syndrome due to CREBBP mutations (ORPHA:353277, occasional)
- EP300 (EP300 lysine acetyltransferase): Rubinstein-Taybi syndrome due to EP300 haploinsufficiency (ORPHA:353284, occasional)
- KAT6A (lysine acetyltransferase 6A): autosomal dominant intellectual disability-craniofacial anomalies-cardiac defects syndrome (OMIM:616268, 2/5)

Further genes annotated to more specific terms (90):
- DYRK1A (dual specificity tyrosine phosphorylation regulated kinase 1A)
- ZMIZ1 (zinc finger MIZ-type containing 1)
- CHST3 (carbohydrate sulfotransferase 3)
- LIMK1 (LIM domain kinase 1)
- DONSON (DNA replication fork stabilization factor DONSON)
- ATL3 (atlastin GTPase 3)
- ERF (ETS2 repressor factor)
- BAZ1B (bromodomain adjacent to zinc finger domain 1B)
- GDF5 (growth differentiation factor 5)
- TCF12 (transcription factor 12)
- USP7 (ubiquitin specific peptidase 7)
- STX1A (syntaxin 1A)
- ALPK3 (alpha kinase 3)
- ATP6V1B2 (ATPase H+ transporting V1 subunit B2)
- H4C9 (H4 clustered histone 9)
- PYCR1 (pyrroline-5-carboxylate reductase 1)
- RFC2 (replication factor C subunit 2)
- FGF9 (fibroblast growth factor 9)
- KDM5A (lysine demethylase 5A)
- AEBP1 (AE binding protein 1)
- TWIST1 (twist family bHLH transcription factor 1)
- GTF2IRD1 (GTF2I repeat domain containing 1)
- ERMARD (ER membrane associated RNA degradation)
- ZFX (zinc finger protein X-linked)
- ITCH (itchy E3 ubiquitin protein ligase)
- SRY (sex determining region Y)
- EHMT1 (euchromatic histone lysine methyltransferase 1)
- SOX9 (SRY-box transcription factor 9)
- CWC27 (CWC27 spliceosome associated cyclophilin)
- SCARF2 (scavenger receptor class F member 2)
- HOXA13 (homeobox A13)
- MLXIPL (MLX interacting protein like)
- ELN (elastin)
- AKT1 (AKT serine/threonine kinase 1)
- SMARCA2 (SWI/SNF related BAF chromatin remodeling complex subunit ATPase 2)
- METTL27 (methyltransferase like 27)
- ZNF668 (zinc finger protein 668)
- PRDM5 (PR/SET domain 5)
- NUP107 (nucleoporin 107)
- EIF4H (eukaryotic translation initiation factor 4H)
- MSL2 (MSL complex subunit 2)
- SLC29A3 (solute carrier family 29 member 3)
- SLC16A2 (solute carrier family 16 member 2)
- CHST11 (carbohydrate sulfotransferase 11)
- CDKL5 (cyclin dependent kinase like 5)
- TBL2 (transducin beta like 2)
- NFIX (nuclear factor I X)
- YY1 (YY1 transcription factor)
- RBBP8 (RB binding protein 8, endonuclease)
- BUD23 (BUD23 rRNA methyltransferase and ribosome maturation factor)
- PSMB8 (proteasome 20S subunit beta 8)
- B3GALT6 (beta-1,3-galactosyltransferase 6)
- KCNH1 (potassium voltage-gated channel subfamily H member 1)
- PCDHGC4 (protocadherin gamma subfamily C, 4)
- SCAF4 (SR-related CTD associated factor 4)
- CLIP2 (CAP-Gly domain containing linker protein 2)
- MED16 (mediator complex subunit 16)
- NONO (non-POU domain containing octamer binding)
- VPS37D (VPS37D subunit of ESCRT-I)
- TMEM270 (transmembrane protein 270)
- BMPR1B (bone morphogenetic protein receptor type 1B)
- ACVR1 (activin A receptor type 1)
- ZEB2 (zinc finger E-box binding homeobox 2)
- B3GAT3 (beta-1,3-glucuronyltransferase 3)
- GNPNAT1 (glucosamine-phosphate N-acetyltransferase 1)
- KCNN3 (potassium calcium-activated channel subfamily N member 3)
- FHL1 (four and a half LIM domains 1)
- NCF1 (neutrophil cytosolic factor 1)
- ZNF469 (zinc finger protein 469)
- HOXD13 (homeobox D13)
- SPTAN1 (spectrin alpha, non-erythrocytic 1)
- USP9X (ubiquitin specific peptidase 9 X-linked)
- FGFR1 (fibroblast growth factor receptor 1)
- GBA1 (glucosylceramidase beta 1)
- FGFR2 (fibroblast growth factor receptor 2)
- FGFR3 (fibroblast growth factor receptor 3)
- GTF2IRD2 (GTF2I repeat domain containing 2)
- COL1A2 (collagen type I alpha 2 chain)
- TTI2 (TELO2 interacting protein 2)
- GTF2I (general transcription factor IIi)
- HEATR3 (HEAT repeat containing 3)
- FKBP6 (FKBP prolyl isomerase family member 6 (inactive))
- IL11RA (interleukin 11 receptor subunit alpha)
- SF3B4 (splicing factor 3b subunit 4)
- TP63 (tumor protein p63)
- DNAJC30 (DnaJ heat shock protein family (Hsp40) member C30)
- BMP2 (bone morphogenetic protein 2)
- COL1A1 (collagen type I alpha 1 chain)
- TNXB (tenascin XB)
- MYH3 (myosin heavy chain 3)

Phenotype: Deviation of the hallux
Displacement of the big toe from its normal position.
Identifier: HP:0010051
Synonyms: Displacement of big toe; Displacement of the hallux
Parent terms: is a Abnormal hallux morphology; is a Deviation of toes
Child terms with annotated genes: Hallux valgus (86); Hallux varus (6); Proximal placement of hallux (1)
